Organism: Homo sapiens
Source: miEAA, GO Annotations indirect mature

microRNAs (68):
- hsa-miR-548n
- hsa-miR-128-3p
- hsa-miR-1297
- hsa-miR-548a-5p
- hsa-miR-548as-5p
- hsa-miR-519d-3p
- hsa-miR-548b-5p
- hsa-miR-20b-5p
- hsa-miR-519a-3p
- hsa-miR-26a-5p
- hsa-miR-548ah-5p
- hsa-miR-1252-5p
- hsa-miR-548aq-5p
- hsa-miR-5697
- hsa-miR-4796-3p
- hsa-miR-519c-3p
- hsa-miR-6715a-3p
- hsa-miR-548m
- hsa-miR-548ag
- hsa-miR-3908
- hsa-miR-877-3p
- hsa-miR-21-5p
- hsa-miR-548ap-5p
- hsa-miR-548c-5p
- hsa-miR-526b-3p
- hsa-miR-548y
- hsa-miR-8066
- hsa-miR-20a-5p
- hsa-miR-548ad-5p
- hsa-miR-548ba
- hsa-miR-548ak
- hsa-miR-548j-5p
- hsa-miR-4703-5p
- hsa-miR-4311
- hsa-miR-548w
- hsa-miR-4496
- hsa-miR-3942-5p
- hsa-miR-4766-3p
- hsa-miR-93-5p
- hsa-miR-548i
- hsa-miR-548ar-5p
- hsa-miR-548h-5p
- hsa-miR-7-5p
- hsa-miR-335-5p
- hsa-miR-559
- hsa-miR-570-5p
- hsa-miR-6715b-3p
- hsa-miR-106b-5p
- hsa-miR-3609
- hsa-miR-548o-5p
- hsa-miR-548ab
- hsa-miR-106a-5p
- hsa-miR-548ay-5p
- hsa-miR-548d-5p
- hsa-miR-3148
- hsa-miR-130b-3p
- hsa-miR-548bb-5p
- hsa-miR-6739-5p
- hsa-miR-4465
- hsa-miR-548am-5p
- hsa-miR-3611
- hsa-miR-548ae-5p
- hsa-miR-183-5p
- hsa-miR-548au-5p
- hsa-miR-548ai
- hsa-miR-26b-5p
- hsa-miR-17-5p
- hsa-miR-519b-3p

microRNA set: fucose transmembrane transport (GO:0015756)
